BL2125 (HDAC3)
Homo sapiens, Harmonizome dataset NURSA Protein Complexes

Set type: protein complex
Association: protein-protein complex associations by identification of protein in complex recovered using IP-MS
Measurement: protein complex by immuno-precipitation followed by mass spectrometry

Genes (130):
NPM1 IQGAP1 KIFC1 WRNIP1 HSPA1B SPTBN1 TUBB HSPA8 CHERP RUVBL2 TOP2A TOP2B HSPA5 COIL PCBP1 POLR1B PBRM1 HDAC1 TUBA3E RANGAP1 TMEM168 MPDZ UBTF RFC2 TUBB7P
RFC3 RIF1 LMNA DCD MATR3 PCBP3 DDX39A PAPOLB TTC3 HSPA6 U2AF1 ATAD5 RFC5 SEPTIN9 CCDC88A ZC3H18 DDX5 GATAD2B CNN2 COP1 TUBB4B NUMA1 HSPA1L DDX52 RBBP5
DHX15 PARP1 GTF2I ARL1 NUP205 RBM39 TUBA1C CNOT1 ACTL6A LAS1L POLR1G PCBP2 FAM161A KIF23 DDX21 HELLS HSPA2 RUVBL1 RPRD2 DDX46 MTA2 EPM2AIP1 ELF1 C4B NHP2
EEF1A2 DLST DDX3Y TCOF1 SMARCA4 CCT2 TOP1 RBBP4 HEATR1 HNRNPK EEF1A1 POLR1E CCT3 HSP90AA1 INTS1 NOP56 POLR1C PTBP1 PDHX TBL3 PATL1 DDX47 RACGAP1 WWP2 ECT2
DNM2 RBBP7 POLR2E MKI67 ACTG1 GTSE1 DDX17 TAF6 SFPQ TRIP13 HSP90AB1 HNRNPM RAVER1 UBA52 GTF3C2 DSP FNBP4 KIF22 RFC4 POLR1A BLM NOLC1 OGDH DLAT TUBB2A
RFC1 TUBB6 PHF8 API5 RXRB
